23329697
Rattus norvegicus, miEAA, miRBase Pubmed precursor

microRNAs (22):
rno-let-7g, rno-mir-1247, rno-mir-1297, rno-mir-148a, rno-mir-149, rno-mir-155, rno-mir-15a, rno-mir-1843b, rno-mir-1896, rno-mir-193b, rno-mir-1956, rno-mir-3064, rno-mir-3084a-1, rno-mir-3084a-2, rno-mir-3084a-3, rno-mir-3084a-4, rno-mir-3084b, rno-mir-450b-1, rno-mir-450b-2, rno-mir-452, rno-mir-5132, rno-mir-762
